# MTERF2 (mitochondrial transcription termination factor 2)

Organism: Homo sapiens
Source: ChEA3 tissue library, brain
Content: genes co-expressed with the factor in samples of this tissue

Co-expressed genes (300):
MORF4L1, MTND1P17, DEFB125, TCHHL1, ARMC8P1, GAD1, RP11-557J10.3, AASS, ZNF417, PRMT5P1, CDC42BPA, RPA4, LIPN, TFPI, SEPTIN7, SUPT4H1P1, CALCP, RPAP2, SALL3, HAT1, RP11-16E23.4, BARD1, PON2, PTPRZ1, RP11-550I15.1,
LDHAL6CP, CAMK2D, OR5V1, ELL2P3, USP31, OR5M3, OR2Y1, ANKRD10, MED21, SRSF6, SRSF3, RP11-651K21.1, RP11-759A9.2, COLEC10, SLC35F1, CDH12P2, PFN2, LDHB, MIPOL1, CHCT1, SNTG1, MIER1, PPIP5K2, RFTN2, ARL6IP1,
ATOSA, ZSCAN30, SERINC5, CEP57, PPP1R12A, ESCO1, HNMT, OR52B4, ITGB8, RP11-460B17.1, CSNK1A1, ASTN2, RDH16, CACNB2, HNRNPA3P11, RP4-635E18.9, CACUL1, ORC4, SPDYE2, EXOC7P1, SRGAP2C, POTEC, ZDHHC15, MORF4L1P6, DCLRE1C,
C6orf62, FRK, ALDH9A1, GNAI3, SLC15A2, B3GALT1, DTWD1, ZNF17, C9orf72, HMGN2P20, TCF12, MORC4, ARHGAP15, PPT1, SLC10A4, RP11-537E18.1, MYORG, APOL4, RP11-75A9.3, AC002553.4, RP11-572P18.1, SNRPGP10, BEST3, RP11-274J7.3, SPATA6,
KLHL28, FAM171B, GXYLT2, WSB1, TNPO1P1, PSPHP1, UBA6, CNN2P8, RP11-500M8.7, ZNF662, PPP1CB, SCGN, ZNF638, POGZ, TOR1AIP2, SOD2, KAT2B, ZFYVE16, EGFEM1P, VDAC1P6, GJB7, SFT2D2, SDCBP, USP32P3, RP11-308N19.5,
CCDC82, HOPX, ZNF451, PPP6R3, RP11-234B24.6, PKN2, BLOC1S6, ZNF700, CPLANE1, TEX35, SC5D, ARID4A, IGFL4, DBI, NOPCHAP1, ELMOD2, IL1RAPL1, DDX3Y, HIBCH, PNPT1P1, HTN1, EXO1, CHD9, UBLCP1, LCLAT1,
PRIM1, AP002962.1, ETV1, ADAMTS3, TCF4, RANBP17, BAZ2B, MARCKS, FAM111A, SUB1, UBE2W, EMC2, TMEM33, RP11-812D23.1, ZNF410, TTC3, CCDC88A, XRRA1, FAM241A, REV3L, ELOVL6, TIGD1, SLC39A9, SAR1A, AC083875.2,
EIF4E, DCP2, RP11-9J18.1, ASB3, FSIP2, C18orf54, RPL12P29, EYA4, TLK1, CHP1, FNIP1, ANGPTL8, DCUN1D4, PPP1R9A, SPATA6L, CTD-2372A4.1, HTN3, CRB1, PTPN20, EYA3, NAA25, RGPD5, ODR4, ANKRD36C, PARP15,
AC005477.1, CTLA4, ZNF224, C3orf70, RSPRY1, ATP7A, EEF1B2P3, TTC19, OGA, MMS22L, DPH6, FABP7, PPWD1, ZNF518A, NUDT16L2P, PGM3, SNX2, ARF6, PCMTD2, RP11-203I2.2, MAPK1IP1L, RP11-153M7.3, TENT5D, CTD-2517O10.5, ANKRD20A19P,
GPHRB, KPNA5, KNL1, RP11-167N4.5, CYSLTR1, RP11-407P15.1, SRGAP2B, RP11-488L18.6, CA14, SPDYE18, NEMF, SLX4IP, IFNW1, REXO1L1P, STT3A, DZIP3, MYH7, GPATCH8, SCHIP1, EFCAB3, ZNF420, RNF170, AC008072.1, HTRA4, SULT1C5P,
TMEM41B, LRRTM3, ATP10B, OPN1SW, CNEP1R1, MED12L, SLC38A6, HBS1L, NEK11, RAB5A, DDX3X, MARCHF7, ACSM2A, PARP2, PAN3, UBR2, EED, VTA1, PAXBP1, AGO3, JAKMIP2, GPBP1, IBTK, CPNE8, RIMKLB,
MPHOSPH9, GCA, MED20, COG6, HSPE1-MOB4, BCLAF1, GUSBP6, ETV5, PATE4, UGGT2, HDC, SBNO1, CCDC144CP, CTD-2554C21.2, ACTG1P24, DMTF1, RP11-810D13.1, ANKRD20A4P, RP13-26D14.2, OPHN1, IGDCC4, ABCA9, TSC1, MYOM1, BROX
